Organism: Homo sapiens
Source: Harmonizome dataset Pathway Commons Protein-Protein Interactions
Set type: interacting protein
Association: protein-protein associations from low-throughput or high-throughput protein-protein interaction data
Measurement: association by data aggregation

Genes (4):
CCL16, GNA15, GNAO1, GNAI1

Set: HRH4
histamine receptor H4. Histamine is a ubiquitous messenger molecule released from mast cells, enterochromaffin-like cells, and neurons. Its various actions are mediated by a family of histamine receptors, which are a subset of the G-protein coupled receptor superfamily. This gene encodes a histamine receptor that is predominantly expressed in haematopoietic cells. The protein is thought to play a role in inflammation and allergy reponses. Multiple transcript variants encoding different isoforms have been found for this gene. [provided by RefSeq, May 2009] (NCBI Entrez Gene Database, 59340)
Link: http://www.ncbi.nlm.nih.gov/gene/59340
